# MVK

Organism: Homo sapiens
Source: miEAA, NPInter mature

microRNAs (61):
- hsa-miR-1-3p
- hsa-miR-106a-3p
- hsa-miR-106b-3p
- hsa-miR-10a-3p
- hsa-miR-10b-3p
- hsa-miR-1299
- hsa-miR-130a-3p
- hsa-miR-130b-3p
- hsa-miR-138-2-3p
- hsa-miR-152-3p
- hsa-miR-1825
- hsa-miR-18a-3p
- hsa-miR-18b-5p
- hsa-miR-1915-3p
- hsa-miR-204-5p
- hsa-miR-206
- hsa-miR-20b-3p
- hsa-miR-212-5p
- hsa-miR-301a-3p
- hsa-miR-301b-3p
- hsa-miR-302a-3p
- hsa-miR-302b-3p
- hsa-miR-302d-3p
- hsa-miR-302e
- hsa-miR-3064-3p
- hsa-miR-3170
- hsa-miR-3200-3p
- hsa-miR-326
- hsa-miR-330-3p
- hsa-miR-340-5p
- hsa-miR-34a-3p
- hsa-miR-34c-5p
- hsa-miR-3666
- hsa-miR-372-3p
- hsa-miR-373-3p
- hsa-miR-382-5p
- hsa-miR-409-5p
- hsa-miR-410-3p
- hsa-miR-4270
- hsa-miR-4273
- hsa-miR-4295
- hsa-miR-4314
- hsa-miR-449a
- hsa-miR-449b-3p
- hsa-miR-454-3p
- hsa-miR-493-5p
- hsa-miR-513c-5p
- hsa-miR-514b-3p
- hsa-miR-519d-3p
- hsa-miR-520a-5p
- hsa-miR-520b-3p
- hsa-miR-520c-3p
- hsa-miR-520d-5p
- hsa-miR-520e-3p
- hsa-miR-526b-3p
- hsa-miR-575
- hsa-miR-613
- hsa-miR-623
- hsa-miR-6504-3p
- hsa-miR-7-2-3p
- hsa-miR-93-3p
